Organism: Homo sapiens
Source: miEAA, miRPathDB GO Molecular function mature

microRNAs (3):
- hsa-miR-1276
- hsa-miR-155-5p
- hsa-miR-6732-5p

microRNA set: phosphatidylinositol-4-phosphate binding
